# adenylate cyclase regulator activity

Organism: Candida albicans SC5314
Source: Gene Ontology annotations
Aspect: molecular function
Evidence codes: IMP mutant phenotype

Binds to and modulates the activity of adenylate cyclase.

Genes annotated directly (1):
- SRV2 (adenylate cyclase-binding protein): enables, IMP PMID:11325951

Further genes annotated to more specific terms (1):
- GPA2 (guanine nucleotide-binding protein subunit alpha)

Identifier: GO:0010854
Parent terms: is a cyclase regulator activity
Child terms with annotated genes: adenylate cyclase activator activity (1)
